Organism: Homo sapiens
Source: Enrichr library Virus-Host PPI P-HIPSTer 2020
Set type: human proteins that interact, or are predicted to interact, with a virus or viral protein
Resource: http://phipster.org/

Genes (50):
CUL1, YWHAH, TRIB3, FN1, CALR, CUL3, HSP90AA1, CSNK2A1, VARS1, YWHAQ, BAG3, PLEC, SFN, SRC, CTNNB1, EVL, B2M, CD8A, ATM, SRPK2, APP, TERF1, STAT3, TAP2, TK1,
SQSTM1, ESR1, GRB2, HSP90AB1, YWHAZ, TERF2, DIAPH1, TP53, VHL, YWHAE, CBX5, EP300, CDK2, STAT1, YWHAB, LILRB1, TRAF2, VCP, BRCA1, ABL1, FASLG, MSN, VCAM1, YWHAG, EZR

Set: Snow Mountain virus full_polyprotein 1..1699 (gene: ORF1)
